GO term: regulation of ventricular cardiac muscle cell action potential
Species: Bos taurus
Database: Gene Ontology annotations
Description: Any process that modulates the frequency, rate or extent of action potential creation, propagation or termination in a ventricular cardiac muscle cell contributing to the regulation of its contraction. This typically occurs via modulation of the activity or expression of voltage-gated ion channels.
Identifier: GO:0098911
Parent terms: is a regulation of cardiac muscle cell contraction; is a regulation of cardiac muscle cell action potential
Regulates: regulates ventricular cardiac muscle cell action potential
Aspect: biological process
Evidence codes: IEA electronic annotation

Genes annotated directly: involved in, IEA (6):
- DSC2 (desmocollin 2)
- TRPM4 (transient receptor potential cation channel subfamily M member 4)
- RYR2 (ryanodine receptor 2)
- DSP (desmoplakin)
- CTNNA3 (catenin alpha 3)
- JUP (junction plakoglobin)
